Gene set: telomeric DNA binding (GO:0042162)
Species: Caenorhabditis elegans
Database: WormEnrichr library GO Molecular Function 2018
Set type: genes annotated to a Gene Ontology molecular function

Genes (14):
- ceh-37 (Homeobox domain-containing protein;Homeobox protein ceh-37)
- cku-70 (Ku domain-containing protein)
- cku-80 (ATP-dependent DNA helicase II subunit 2;Ku C-terminal domain-containing protein;Ku_PK_bind domain-containing protein)
- clk-2 (Telomere length regulation protein clk-2)
- hmg-5 (HMG box-containing protein 5)
- mre-11 (Double-strand break repair protein mre-11)
- plp-1 (Transcriptional activator plp-1)
- pot-1 (Protection of telomeres homolog 1)
- pot-2 (Protection of telomeres homolog 2)
- rad-50 (DNA repair protein rad-50;Zinc-hook domain-containing protein)
- rpa-1 (putative replication factor A 73 kDa subunit)
- smg-6 (PIN domain-containing protein;PINc domain-containing protein)
- smg-7 (DNA/RNA-binding domain-containing protein)
- trt-1 (Telomerase reverse transcriptase)
